# PK59 PANCREAS

Organism: Homo sapiens
Source: Enrichr library Cancer Cell Line Encyclopedia
Set type: genes highly expressed in a cancer cell line relative to other lines
Resource: https://portals.broadinstitute.org/ccle/home

Genes (117):
PDE2A, ABTB1, PGLS, FLACC1, ZSCAN12P1, SMIM2-AS1, TFF2, DAPK1, NT5DC4, TSNARE1, CATSPERZ, FLG, NR2F6, CTSE, OSER1, ZNF557, COX6B2, INE1, FAM209A, MED10, ALS2CL, CST2, CST4, NWD2, CEACAM1,
AGAP11, LPCAT4, CLIC5, CPEB3, KRT86, SLC9A8, MUC4, WNT7A, SLC22A3, ZNF460, SIN3B, CYP26A1, TH, C6orf15, KLF3-AS1, PICSAR, CPZ, CALB1, HSPA6, H19, CRCT1, RNF39, DEFB1, SLC34A3, IL11,
ATG9B, DLX3, CAPN12, PSAPL1, ABO, ARHGEF18, NALCN, KRT13, LOC100505478, ADAMTS16, HSPA5, MUCL3, MRPL34, DDA1, AOC1, ALOX12B, KRT6A, GALP, WNT11, LOC100129196, FLVCR2, IGFL2, THBD, PPT2, MUC16,
FNDC11, GHRLOS, DNAJB1, PTPRH, LOC100287177, PDCL2, SOAT2, MXD1, EML2, FAM86C1P, DEDD2, CRELD1, TXK, GOLGA7B, LOC100507429, S100A5, PTK6, PRSS33, CREG2, LOC143188, CLDN23, CCRL2, B3GNT3, CYSRT1, ALOXE3,
NSAP11, GREB1L, PPP1R15A, INS, MIR3936HG, BPIFC, CNGA1, SLC23A3, WFDC2, TMEM43, ARHGAP27P1, PTPRR, HYAL1, COLGALT1, PKD1L2, RAB5A, ZFAND2A
